# Zellweger syndrome

Organism: Homo sapiens
Source: Enrichr library Rare Diseases GeneRIF ARCHS4 Predictions
Set type: genes associated with a disease
Resource: https://www.ncbi.nlm.nih.gov/gene/about-generif

Genes (200):
A1CF, AADAC, ACADS, ACADVL, ACO2, ACP2, ACSF2, ACSS2, ACTR1B, ACY1, ADAM15, AGFG2, AGPAT2, AIRE, ALDH3A2, ALDH4A1, AMDHD2, AP1S1, APEH, ARFRP1, ARHGEF16, ARPIN, ARVCF, ASL, BDH1,
C8orf82, CACNA2D2, CCDC106, CCL16, CD151, CIAO3, CLUH, CMBL, CORO1B, CPT2, CPTP, CRAT, CTU2, CYC1, CYP4F2, DDX19A, DECR2, DFFB, DGAT1, DUS1L, EBPL, ECSIT, EME2, ENTPD5, EPHX1,
EPHX2, EPN1, ESRRA, EXOSC4, FAAP100, FAAP24, FASTK, FCRL6, FLYWCH1, GALNS, GAMT, GATD1, GGA1, GHR, GJB1, GLI4, GPAA1, GPN2, GPS1, GPT, GPT2, HACL2, HECTD3, HEMK1, HNF4A,
HSPA8P9, HYAL1, IARS2P1, IL17RC, IL17RE, ING4, ISOC2, IVD, JMJD8, KEAP1, KHK, KIAA2013, KLB, KLC4, LAIR2, LDHD, LHCGR, LLGL1, LRP5, LRWD1, LTAP1, LY6G5B, LYRM4, MAN1B1, MAPK12,
MBD3, MCRIP2, MDH2, MIB2, MLST8, MLXIPL, MST1, MTARC2, MTCH2, MTREX, MXD4, NAA38, NAGLU, NAXE, NDUFA3, NECAB3, NFKBIB, NIPSNAP1, NMT1, NOL3, NR1H4, OTC, PACSIN3, PBLD, PC,
PCK2, PCYT2, PEPD, PGM1, PHYH, PIDD1, PLCD3, PLEKHG6, POLRMT, POMZP3, POR, PPP1R16A, PRPSAP1, PRXL2A, PSMD8, PTGES2, PTPRH, PYCR3, RABEPK, REEP6, RETSAT, RFNG, RNF224, RP11-159H22.1, RP11-613F7.1,
RP9P, RPL29P11, SCCPDH, SEC16B, SELENOO, SH2B1, SLC25A1, SLC25A10, SLC26A1, SLC27A4, SLC2A2, SLC33A2, SLC34A3, SLC35B2, SLC35D2, SLC35E3, SLC38A10, SLC39A4, SLC4A2, SLC67A1, SOWAHB, SPATA2L, SPIRE2, SPR, SREBF1,
STAP2, STBD1, TAF6L, TBC1D17, TEDC1, TGS1, TKFC, TM7SF2, TMEM129, TMEM141, TMEM184A, TMEM38A, TP53RK, TRIM6, TSLIG3C, TSPAN3, TTC22, TYSND1, UGT2B15, USP35, WASHC2EP, XKR5, ZDHHC24, ZNF321P, ZZEF1
